# GO0048675 axon extension

Organism: Mus musculus
Source: miEAA, miRWalk GO mature

microRNAs (13):
- mmu-miR-149-5p
- mmu-miR-34b-5p
- mmu-miR-15a-5p
- mmu-miR-297a-5p
- mmu-miR-181a-5p
- mmu-miR-340-5p
- mmu-miR-425-5p
- mmu-miR-134-5p
- mmu-miR-7b-5p
- mmu-miR-324-3p
- mmu-miR-136-5p
- mmu-miR-26a-5p
- mmu-miR-124-3p
